sequence-specific DNA binding
Xenopus tropicalis, Gene Ontology annotations

Binding to DNA of a specific nucleotide composition, e.g. GC-rich DNA binding, or with a specific sequence motif or type of DNA e.g. promotor binding or rDNA binding.

Identifier: GO:0043565
Synonyms: sequence specific DNA binding
Parent terms: is a DNA binding
Child terms with annotated genes: methyl-CpG binding (7); telomeric repeat DNA binding (18); sequence-specific single stranded DNA binding (4); sequence-specific double-stranded DNA binding (1109)
Aspect: molecular function
Further genes annotated only to more specific terms: 966
Evidence codes: IBA biological aspect of ancestor; IEA electronic annotation; ISS sequence or structural similarity

Genes annotated directly (2):
- cbfb (core-binding factor subunit beta): contributes to, IBA
- rag1 (recombination activating gene 1): enables, IEA; IBA

Genes annotated directly: enables, IEA (178):
ar, dmrt1, dmrt2, dmrt3, dmrta1, dmrta2, dmrtb1, egr3, ehf, elf1, elf2, elf3, elf5, elk1, elk3, elk4, erf, erfl, erg, esr1, esr2, esrra, esrrb, esrrg, esrrgr,
ets1, ets2, etv1, etv2, etv3, etv3l, etv4, etv6, etv7, ferd3l, fev, fli1, foxa1, foxb2, foxc1, foxd1, foxd2, foxd3, foxd4l1, foxd4l1.2, foxe1, foxe3, foxf1, foxf2, foxg1,
foxh1, foxi2, foxj1, foxj1.2, foxj3, foxk2, foxl1, foxl2, foxl3, foxm1, foxn1, foxn2, foxn3, foxn4, foxo3, foxo4, foxo6, foxp1, foxp2, foxp3, foxp4, foxq1, foxr1, gabpa, gata1,
gata2, gata3, gata4, gata5, gata6, gatad1, gatad2a, gatad2b, gmeb1, gmeb2, hnf4a, hnf4b, hnf4g, hoxa1, hoxb1, hoxd1, hsf1, hsf2, hsf2.2, hsf3, hsf4, hsf5, irf1, irf2, isx,
LOC100485482, LOC100489188, LOC100493797, LOC101730723, LOC101731994, LOC101732856, LOC108645524, LOC108648851, LOC116407549, LOC116407705, LOC116407955, LOC733566, lonp1, mta1, mta2, nfyb, nr1d1, nr1d2, nr1h2, nr1h4, nr1h5, nr1i2, nr1i3, nr2c1, nr2c2,
nr2e1, nr2e3, nr2f1, nr2f2, nr2f5, nr2f6, nr3c1, nr3c2, nr4a1, nr4a2, nr4a3, nr5a1, nr5a2, pax9, pdx1, pgr, polrmt, pou1f1, pou5f3, ppara, ppard, pparg, prdm1, prdm4, ptf1a,
rara, rarb, rarg, rere, rora, rorb, rorb.2, rxra, rxrb, rxrg, sox4, spdef, spi1, spib, spic, stat3, stat3.2, terf1, thra, thrb, trps1, tsn, tsnax, vdr, xbp1,
zglp1, znf410, znf423

Genes annotated directly: enables, IEA; ISS (11):
- foxa2 (forkhead box A2)
- foxa4 (forkhead box A4)
- foxb1 (forkhead box B1)
- foxc2 (forkhead box C2)
- foxi1 (forkhead box I1)
- foxi3 (forkhead box I3, gene 1)
- foxi3.2 (forkhead box I3, gene 2)
- foxj2 (forkhead box J2)
- foxo1 (forkhead box O1)
- nr6a1 (nuclear receptor subfamily 6 group A member 1)
- thap1 (THAP domain containing, apoptosis associated protein 1)

Genes annotated directly: enables, ISS (22):
batf, egr1, grhl2, hes4, hey1, hhex, ilf3, pou2f1, sia1, sox13, sox14, sox17a, sox18, sox2, sox3, sox7, sox9, tfap2b, ventx1.2, wt1, zgpat, zic3

Genes annotated directly: enables, ISS; IEA (4):
sox11, pou5f3.2, pbx1, pou5f3.3

Genes annotated directly: enables, IBA (19):
csrnp1 csrnp2 csrnp3 gpat3 hlx jmjd4 LOC101732837 LOC105945436 LOC108644510 mael mybbp1a myrf myrfl pou2af2 rag2 snapc1 znf438 znf451 znf628
